LINC01748
Homo sapiens, Enrichr library lncHUB lncRNA Co-Expression

Set type: genes whose expression correlates most with the named gene across public RNA-seq samples
Resource: https://amp.pharm.mssm.edu/lnchub/

Genes (100):
- ADAMTS20 (ADAM metallopeptidase with thrombospondin type 1 motif 20)
- ADAT2 (adenosine deaminase tRNA specific 2)
- AGO2 (argonaute RISC catalytic component 2)
- ARL13A (ARF like GTPase 13A)
- ARL5B (ARF like GTPase 5B)
- AVL9 (AVL9 cell migration associated)
- BOLL (boule RNA binding protein)
- BORA (BORA aurora kinase A activator)
- C12orf56 (chromosome 12 open reading frame 56)
- CASK (calcium/calmodulin dependent serine protein kinase)
- CBY2 (chibby family member 2)
- CCDC14 (coiled-coil domain containing 14)
- CCNL2 (cyclin L2)
- CCNT2 (cyclin T2)
- CD200R1L (CD200 receptor 1 like)
- CDK8 (cyclin dependent kinase 8)
- CHD7 (chromodomain helicase DNA binding protein 7)
- CHORDC1 (cysteine and histidine rich domain containing 1)
- CLHC1 (clathrin heavy chain linker domain containing 1)
- CREBZF (CREB/ATF bZIP transcription factor)
- CTAGE15 (CTAGE family member 15)
- CXADR (CXADR cell adhesion molecule)
- DGKH (diacylglycerol kinase eta)
- DYNLT2 (dynein light chain Tctex-type 2)
- ENGASE (endo-beta-N-acetylglucosaminidase)
- FAM135A (family with sequence similarity 135 member A)
- FERMT1 (FERM domain containing kindlin 1)
- FSIP2 (fibrous sheath interacting protein 2)
- GAN (gigaxonin)
- GJB7 (gap junction protein beta 7)
- GK5 (glycerol kinase 5)
- GOLGA6L10 (golgin A6 family like 10)
- GOLGA6L9 (golgin A6 family like 9)
- GPSM2 (G protein signaling modulator 2)
- KAT2A (lysine acetyltransferase 2A)
- KCNH8 (potassium voltage-gated channel subfamily H member 8)
- KDM7A (lysine demethylase 7A)
- KLF5 (KLF transcription factor 5)
- L3MBTL1 (L3MBTL histone methyl-lysine binding protein 1)
- LCOR (ligand dependent nuclear receptor corepressor)
- LHFPL5 (LHFPL tetraspan subfamily member 5)
- LRATD1 (LRAT domain containing 1)
- MAPKAPK5 (MAPK activated protein kinase 5)
- MMS22L (MMS22 like, DNA repair protein)
- MYSM1 (Myb like, SWIRM and MPN domains 1)
- NAA25 (N-alpha-acetyltransferase 25, NatB auxiliary subunit)
- NDFIP2 (Nedd4 family interacting protein 2)
- NECTIN1 (nectin cell adhesion molecule 1)
- NFAT5 (nuclear factor of activated T cells 5)
- OR13H1 (olfactory receptor family 13 subfamily H member 1)
- OR4M2 (olfactory receptor family 4 subfamily M member 2)
- POF1B (POF1B actin binding protein)
- POU6F2 (POU class 6 homeobox 2)
- PROSER1 (proline and serine rich 1)
- PRSS48 (serine protease 48)
- PTBP3 (polypyrimidine tract binding protein 3)
- PTCD3 (pentatricopeptide repeat domain 3)
- PUS7L (pseudouridine synthase 7 like)
- PYDC2 (pyrin domain containing 2)
- RAVER2 (ribonucleoprotein, PTB binding 2)
- RBM33 (RNA binding motif protein 33)
- RBM39 (RNA binding motif protein 39)
- RBM41 (RNA binding motif protein 41)
- RNF43 (ring finger protein 43)
- SANBR (SANT and BTB domain regulator of CSR)
- SATB2 (SATB homeobox 2)
- SLC12A2 (solute carrier family 12 member 2)
- SLC2A1 (solute carrier family 2 member 1)
- SLC44A5 (solute carrier family 44 member 5)
- SOX9 (SRY-box transcription factor 9)
- SRPK1 (SRSF protein kinase 1)
- TAF1D (TATA-box binding protein associated factor, RNA polymerase I subunit D)
- TAS2R38 (taste 2 receptor member 38)
- TAS2R4 (taste 2 receptor member 4)
- TBC1D32 (TBC1 domain family member 32)
- TCERG1 (transcription elongation regulator 1)
- TET3 (tet methylcytosine dioxygenase 3)
- TIA1 (TIA1 cytotoxic granule associated RNA binding protein)
- TMC7 (transmembrane channel like 7)
- TMEM168 (transmembrane protein 168)
- TSEN2 (tRNA splicing endonuclease subunit 2)
- TSLIG2 (tRNA splicing ligase complex subunit 2)
- TYW5 (tRNA-yW synthesizing protein 5)
- U2SURP (U2 snRNP associated SURP domain containing)
- UBA6 (ubiquitin like modifier activating enzyme 6)
- UBE3D (ubiquitin protein ligase E3D)
- UBN2 (ubinuclein 2)
- USP31 (ubiquitin specific peptidase 31)
- USP45 (ubiquitin specific peptidase 45)
- WDR27 (WD repeat domain 27)
- ZC3H8 (zinc finger CCCH-type containing 8)
- ZNF121 (zinc finger protein 121)
- ZNF195 (zinc finger protein 195)
- ZNF326 (zinc finger protein 326)
- ZNF440 (zinc finger protein 440)
- ZNF518A (zinc finger protein 518A)
- ZNF789 (zinc finger protein 789)
- ZNF816-ZNF321P (ZNF816-ZNF321P readthrough)
- ZNF841 (zinc finger protein 841)
- ZNF891 (zinc finger protein 891)
